Gene list: GOBP_HOST_MEDIATED_PERTURBATION_OF_VIRAL_TRANSCRIPTION
Species: Homo sapiens
Database: MSigDB 2026.2.Hs, GO biological process
Description: host-mediated perturbation of viral transcription
Exact source: GO:0043921

Members (28):
BRD4, CCL3, CCL4, CCL5, CCNT1, CDK9, CHD1, CTDP1, EP300, HDAC1, HMGA2, HPN, INPP5K, JUN, LEF1, NUCKS1, POU2F3, PSMC3, REST, RRP1B, SMARCA4, SMARCB1, SNW1, SP1, TAF11,
TARDBP, TFAP4, ZNF639
